Organism: Gallus gallus
Source: miRDB v6.0
Method: targets predicted by MirTarget, scored from 50 to 100; a score above 80 is most likely real

Predicted targets, score 80 to 90 (14):
- ATP5G1 (ATP synthase, H+ transporting, mitochondrial Fo complex subunit C1 (subunit 9))
- DCLK1 (doublecortin like kinase 1)
- EPHA5 (EPH receptor A5)
- EYA4 (EYA transcriptional coactivator and phosphatase 4)
- FIGN (fidgetin, microtubule severing factor)
- GARS (glycyl-tRNA synthetase)
- HOMER3 (homer scaffolding protein 3)
- HSPA12A (heat shock protein family A (Hsp70) member 12A)
- MAP2K5 (mitogen-activated protein kinase kinase 5)
- MCFD2 (multiple coagulation factor deficiency 2)
- PDGFD (platelet derived growth factor D)
- SLC9A3 (solute carrier family 9 member A3)
- WDPCP (WD repeat containing planar cell polarity effector)
- ZBTB6 (zinc finger and BTB domain containing 6)

Predicted targets, score 90 to 100 (7):
- ABCC1 (ATP binding cassette subfamily C member 1)
- ADGRL2 (adhesion G protein-coupled receptor L2)
- DUSP14 (dual specificity phosphatase 14)
- KBTBD2 (kelch repeat and BTB domain containing 2)
- KIF18A (kinesin family member 18A)
- RPRD1A (regulation of nuclear pre-mRNA domain containing 1A)
- SLC45A1 (solute carrier family 45, member 1)

Transcript models since retired from RefSeq, score 80 or more (10):
NM_001012921, XM_004942178, XM_004948900, XM_015278187, XM_015278680, XM_015285084, XM_015286166, XM_015286805, XM_015286807, XM_015292100

microRNA: gga-miR-1671
